Organism: Homo sapiens
Source: Enrichr library GeDiPNet 2023
Set type: genes associated with a disease
Resource: http://gedipnet.bicnirrh.res.in/

Genes (93):
ALS2, ANG, ANXA11, APTX, ARAP2, ARHGEF2, ARHGEF28, ATXN2, ATXN3, C9orf72, CAMK1G, CCNF, CD40LG, CENPV, CFAP410, CHCHD10, CHMP2B, CPNE4, DAO, DBR1, DCTN1, DPP6, EPHA4, ERBB4, EWSR1,
FIG4, FUS, GFAP, GLE1, GLT8D1, GRIP1, GSR, GSTP1, GTPBP1, HNRNPA1, HNRNPA2B1, ICE1, KIAA0040, KIAA0513, KIF5A, KIFAP3, LAMA3, MAPT, MATR3, MOB3B, MOBP, NEFH, NEK1, NME9, NPEPPS,
NRXN1, OPTN, PFN1, PIGL, PLA2G4A, PON1, PON2, PON3, PPARGC1A, PRPH, PSEN1, PTGS2, SARM1, SCFD1, SCN8A, SETX, SIGMAR1, SLC1A2, SLC6A1, SOD1, SOD2, SPG11, SQSTM1, ST3GAL3, STK36,
SUN2, SUN3, SUSD2, TAF15, TARDBP, TBK1, TIAM1, TNFRSF21, TNIP1, TP53, TREM2, TRPM7, TUBA4A, UBQLN2, UNC13A, VAPB, VCP, WASHC5

Gene list: Amyotrophic Lateral Sclerosis
